G6PC3 (Homo sapiens): relations recorded in MSigDB transcription factor motif sets

G6PC3 has its expression controlled by HIF1A; MAX; MYC; MYCN; SP1; SPI1.